microRNA set: Tie signaling pathway (GO:0048014)
Species: Rattus norvegicus
Database: miEAA, GO Annotations indirect mature

microRNAs (1):
- rno-miR-21-5p
